# protein serine/threonine kinase inhibitor activity

Organism: Xenopus laevis
Source: Gene Ontology annotations
Aspect: molecular function
Evidence codes: IEA electronic annotation; ISS sequence or structural similarity

Binds to and stops, prevents or reduces the activity of a protein serine/threonine kinase.

Genes annotated directly (5):
- inka1.L (inka box actin regulator 1 L homeolog): enables, IEA; ISS
- atad3a.L (ATPase family, AAA domain containing 3A L homeolog): enables, ISS
- inka2.L (inka box actin regulator 2 L homeolog): enables, IEA
- inka1.S (inka box actin regulator 1S homeolog): enables, IEA; ISS
- atad3a.S (ATPase family, AAA domain containing 3A S homeolog): enables, ISS

Further genes annotated to more specific terms (10):
cdkn1b.S pkib.L cdknx.L hexim1.L cdkn1a.L pkig.S cdkn1a.S pkia.S pkig.L hexim1.S

Identifier: GO:0030291
Parent terms: is a protein kinase inhibitor activity
Child terms with annotated genes: cyclin-dependent protein serine/threonine kinase inhibitor activity (6); cAMP-dependent protein kinase inhibitor activity (4)
